Set: G02030ZB
Species: Homo sapiens
Database: Enrichr library GlyGen Glycosylated Proteins 2022
Set type: proteins carrying a glycan
Resource: https://www.glygen.org/

Genes (76):
MUC5B CRYBG1 JCHAIN CHRDL2 CLU COMP EPG5 SERPING1 KLK3 LTF AOC3 NAV2 ST3GAL6 C1R ACE2 CALU AZGP1 MEGF8 VTN PRELP AHSG CTSC LRP1 SERPIND1 SERPINA6
DCN CAT LUM MSLN FN1 TIMP1 ITIH4 COL6A2 F2 VWF PTGDS POSTN PPP6R3 MERTK CD36 CD44 THBS1 BGN PIGR LAMP1 COL12A1 HP C5 GYPA EFNA3
HPX MMRN1 LAMP2 FMOD ANGPTL6 PIP BTN1A1 CSN1S1 ANO6 EGFR LAMB1 C2 OLFML3 CDH5 ALCAM SERPINA1 TRPC6 AMBP GOLM1 AFP CP FBN1 CD59 PCSK2 ASPN
MAST1
